Gene list: pituitary cancer
Species: Homo sapiens
Database: Harmonizome dataset DISEASES Text-mining Gene-Disease Association Evidence Scores
Description: An endocrine gland cancer located_in the pituitary gland located at the base of the brain. (Human Disease Ontology, DOID_1785)
Set type: disease
Association: gene-disease associations from automated text-mining of biomedical literature
Measurement: association by text-mining

Genes (76):
- POMC (proopiomelanocortin)
- AIP (AHR interacting HSP90 co-chaperone)
- CRH (corticotropin releasing hormone)
- PRL (prolactin)
- SST (somatostatin)
- GHRH (growth hormone releasing hormone)
- TRH (thyrotropin releasing hormone)
- CDK2AP2 (cyclin dependent kinase 2 associated protein 2)
- MEN1 (menin 1)
- IGF1 (insulin like growth factor 1)
- GNAS (GNAS complex locus)
- PRKAR1A (protein kinase cAMP-dependent type I regulatory subunit alpha)
- SSTR5 (somatostatin receptor 5)
- S100G (S100 calcium binding protein G)
- SSTR2 (somatostatin receptor 2)
- ARG2 (arginase 2)
- RERG (RAS like estrogen regulated growth inhibitor)
- PAK3 (p21 (RAC1) activated kinase 3)
- RAB18 (RAB18, member RAS oncogene family)
- GNAI3 (G protein subunit alpha i3)
- DRD2 (dopamine receptor D2)
- GNAI2 (G protein subunit alpha i2)
- VAMP1 (vesicle associated membrane protein 1)
- TLE4 (TLE family member 4, transcriptional corepressor)
- TP53 (tumor protein p53)
- NR3C1 (nuclear receptor subfamily 3 group C member 1)
- PGK1 (phosphoglycerate kinase 1)
- SSTR1 (somatostatin receptor 1)
- MTO1 (mitochondrial tRNA translation optimization 1)
- PTTG1 (PTTG1 regulator of sister chromatid separation, securin)
- MSH5 (mutS homolog 5)
- GUK1 (guanylate kinase 1)
- TSC22D3 (TSC22 domain family member 3)
- MKI67 (marker of proliferation Ki-67)
- MGMT (O-6-methylguanine-DNA methyltransferase)
- POU1F1 (POU class 1 homeobox 1)
- INS (insulin)
- GNRH1 (gonadotropin releasing hormone 1)
- ADCYAP1 (adenylate cyclase activating polypeptide 1)
- SSTR4 (somatostatin receptor 4)
- FDX1 (ferredoxin 1)
- CRABP1 (cellular retinoic acid binding protein 1)
- F10 (coagulation factor X)
- MAP9 (microtubule associated protein 9)
- CALB1 (calbindin 1)
- SSTR3 (somatostatin receptor 3)
- PCNA (proliferating cell nuclear antigen)
- MRI1 (methylthioribose-1-phosphate isomerase 1)
- HPN (hepsin)
- TXNRD2 (thioredoxin reductase 2)
- SNAP23 (synaptosome associated protein 23)
- MED12 (mediator complex subunit 12)
- IMMT (inner membrane mitochondrial protein)
- HGS (hepatocyte growth factor-regulated tyrosine kinase substrate)
- NSF (N-ethylmaleimide sensitive factor, vesicle fusing ATPase)
- PDYN (prodynorphin)
- CHGA (chromogranin A)
- AVP (arginine vasopressin)
- ADCY2 (adenylate cyclase 2)
- ASCL1 (achaete-scute family bHLH transcription factor 1)
- CDKN1B (cyclin dependent kinase inhibitor 1B)
- CALM3 (calmodulin 3)
- CALM2 (calmodulin 2)
- CALM1 (calmodulin 1)
- IFNA21 (interferon alpha 21)
- IFNA17 (interferon alpha 17)
- NGF (nerve growth factor)
- DNMT3B (DNA methyltransferase 3 beta)
- SDHD (succinate dehydrogenase complex subunit D)
- EPCAM (epithelial cell adhesion molecule)
- SDHB (succinate dehydrogenase complex iron sulfur subunit B)
- SYP (synaptophysin)
- MSH6 (mutS homolog 6)
- PDE4A (phosphodiesterase 4A)
- CALCA (calcitonin related polypeptide alpha)
- MIB1 (MIB E3 ubiquitin protein ligase 1)
